Gene set: PMC6211389 F3
Species: Homo sapiens
Database: Enrichr library PFOCR Pathways 2023
Study: PMC6211389
Set type: genes read from a pathway figure of a published paper
Resource: https://pfocr.wikipathways.org/

Genes (21):
CGAS, IFI203, IFI203-PS, IRF5, IFI213, IRF7, IFI16, IFI204, IRF3, MNDAL, IFI209, IRF8, DDX41, TBK1, IFI207, IFI214, IFI206, IFI205, IFI211, MAVS, IFI208
